Organism: Homo sapiens
Source: Harmonizome dataset COMPARTMENTS Text-mining Protein Localization Evidence Scores
Set type: cellular component
Association: protein-cellular component associations from automated text-mining of biomedical literature
Measurement: association by text-mining

Genes (138):
IL17C, AIMP2, RAD51C, XRCC2, ELOA, RAD51, XRCC3, ELOB, ELOC, RAD51B, CUL5, CUL2, CISH, CX3CL1, RAD51D, RBX1, TARS3, CX3CR1, ASB6, VHL, SWI5, SFR1, RAD52, GLUD1, CBR4,
CNR2, CBR3, LRRC41, STYK1, DUS2, HELQ, CLEC3A, CLEC2B, PADI3, CLEC10A, MYSM1, ERCC3, ASB2, RAD54L, WSB1, PRAME, FAS, XCR1, AIMP1, XPR1, EPRS1, DMC1, DARS1, TLR10, RAD54B,
RBM15, CCL15, MGAT3, PRKN, TREM1, SOX3, ITGA2, TOLLIP, FZD4, CXCR6, CCL5, NIT1, CCL8, GRIA1, MRPL58, CASP2, SOCS3, CXCL11, TCEA1, CCL22, MNT, SOCS1, PER3, CDC34, PDCL,
UBR5, UBE2H, CXCL5, CSF3, CRYZ, TNFRSF11A, POLR2A, BRCA2, FANCM, PCDHGA10, PLCG2, SMARCA1, CCL3, SERPINF2, SERPINB8, FBXL20, MLX, SOCS2, PLAT, CYCS, RNF31, ANK1, KARS1, PYCR1, CCR1,
CXCR1, SMARCA2, SMARCA4, LARS1, IARS1, MYCN, MLH1, CASP8, FASLG, IFNG, XRCC4, MGAT5, ABL1, TLR5, CCR5, CUL1, JAK2, ERCC1, FGFR3, OXTR, CXCL9, ATM, ABCC3, HLA-DRB1, MARS1,
BRCA1, CADM1, CAT, POLI, JAK1, PTPRC, CCR2, BANF1, F2, RARS1, GJA1, CASP9, TNFRSF1B

Gene set: dna recombinase mediator complex
A protein complex containing accessory proteins which bind a recombinase (e.g. Rad51) and bind single-stranded DNA (ssDNA), and promote nucleation of the recombinase onto ssDNA. (Gene Ontology, GO_0033061)
